resistance to chemicals: increased (cisplatin)
Saccharomyces cerevisiae S288C, Saccharomyces Genome Database phenotype annotations

Parent terms: is a resistance to chemicals: increased

Genes whose perturbation gives this phenotype (38):
- IXR1 (DNA-binding transcription repressor IXR1): null, systematic mutation set PMID:15994967; null, classical genetics PMID:20734765
- SKI3 (SKI complex subunit tetratricopeptide repeat protein SKI3): null, systematic mutation set PMID:15994967
- ADE16 (bifunctional phosphoribosylaminoimidazolecarboxamide formyltransferase/IMP cyclohydrolase ADE16): null, classical genetics PMID:18612078
- SNF6 (Snf6p): null, systematic mutation set PMID:15994967
- VPS29 (retromer subunit VPS29): null, systematic mutation set PMID:15994967
- YGL214W: null, systematic mutation set PMID:15994967
- NOT3 (CCR4-NOT core subunit NOT3): null, systematic mutation set PMID:15994967
- ELG1 (Elg1p): null, systematic mutation set PMID:15994967
- GUK1 (guanylate kinase): null, classical genetics PMID:18612078
- SQS1 (Sqs1p): reduction of function, systematic mutation set PMID:34663920
- ECM30 (Ecm30p): null, systematic mutation set PMID:15994967
- YAP6 (Yap6p): overexpression, classical genetics PMID:11179441
- HPT1 (hypoxanthine phosphoribosyltransferase): null, systematic mutation set PMID:15994967; null, classical genetics PMID:18612078
- NMD2 (Nmd2p): null, systematic mutation set PMID:15994967
- PAR32 (Par32p): null, systematic mutation set PMID:15994967
- RAS2 (Ras family GTPase RAS2): null, classical genetics PMID:25238629
- NVJ2 (Nvj2p): reduction of function, systematic mutation set PMID:34663920
- YJL135W: null, systematic mutation set PMID:15994967
- ADE17 (bifunctional phosphoribosylaminoimidazolecarboxamide formyltransferase/IMP cyclohydrolase ADE17): null, classical genetics PMID:18612078
- TOR1 (phosphatidylinositol kinase-related protein kinase TOR1): null, classical genetics PMID:25238629
- YJL175W: null, systematic mutation set PMID:15994967
- FCY2 (purine-cytosine permease): null, systematic mutation set PMID:15994967; null, classical genetics PMID:18612078
- SOK1 (Sok1p): null, systematic mutation set PMID:15994967
- VPS74 (Vps74p): reduction of function, systematic mutation set PMID:34663920
- STP1 (Stp1p): null, systematic mutation set PMID:15994967
- SEM1 (proteasome regulatory particle lid subunit SEM1): null, systematic mutation set PMID:15994967
- BUL1 (ubiquitin-ubiquitin ligase BUL1): null, systematic mutation set PMID:15994967
- UPF3 (Upf3p): null, systematic mutation set PMID:15994967
- ITR1 (myo-inositol transporter ITR1): null, systematic mutation set PMID:15994967
- LUG1 (Lug1p): null, systematic mutation set PMID:15994967
- RPC53 (DNA-directed RNA polymerase III subunit C53): reduction of function, systematic mutation set PMID:34663920
- ADE4 (amidophosphoribosyltransferase): activation, classical genetics PMID:18612078; overexpression, classical genetics PMID:18612078
- SCH9 (serine/threonine protein kinase SCH9): null, classical genetics PMID:25238629
- STE11 (mitogen-activated protein kinase kinase kinase STE11): reduction of function, systematic mutation set PMID:34663920
- NPR2 (nitrogen permease regulating protein NPR2): null, classical genetics PMID:12869630; unspecified, classical genetics PMID:12869630
- SKY1 (serine/threonine protein kinase SKY1): null, systematic mutation set PMID:15994967; reduction of function, systematic mutation set PMID:34663920
- CIN5 (Cin5p): overexpression, classical genetics PMID:11179441
- SIC1 (cyclin-dependent protein serine/threonine kinase inhibiting protein SIC1): reduction of function, systematic mutation set PMID:34663920
